paraxial mesodermal cell fate commitment
Mus musculus, Gene Ontology annotations

The process in which a cell becomes committed to become a paraxial mesoderm cell.

Identifier: GO:0048343
Parent terms: is a mesodermal cell fate commitment; part of paraxial mesodermal cell differentiation
Aspect: biological process
Evidence codes: IMP mutant phenotype

Genes annotated directly (2):
- Foxc2 (forkhead box C2): acts upstream of or within, IMP PMID:9106663
- Wnt3a (WNT family member 3A): acts upstream of or within, IMP PMID:9126297
